Disease: Intrinsic asthma
Species: Homo sapiens
Database: DisGeNET, all sources
UMLS: C0155880
Class: Disease or Syndrome

Score below 0.1, mostly text-mined (29):
IL5, IL13, ALCAM, CAT, CD48, CFTR, CHI3L1, CSF2, CSF2RA, CYP2J2, DPP4, GRIK2, HLA-DPA1, HLA-DQA1, HLA-DRB1, IFNA1, IFNA13, IFNG, IL3, IL4, IL4R, IL6R, IL10, CD200, NTS,
SERPINA1, STATH, TBX21, RBM45
